UNCX (UNC homeobox)
Homo sapiens, ChEA3 tissue library, brain

Content: genes co-expressed with the factor in samples of this tissue

Co-expressed genes (300):
SKOR1, RP5-874C20.8, FIMP1, MPIG6B, PAX2, RP5-827C21.1, TFAP2B, PPP1R1A, POU2F2, TUBB2B, RP11-561N12.2, TMEM61, TLX3, RP1-128O3.6, ELAVL3, EBF1, EBF3, H3-3A, FNDC5, LZTS1, MACO1, CTB-187L3.1, RTN4RL2, ADGRG1, NHLH1,
AE000658.25, SCRT2, IER5L, TUBA4B, MTND4LP5, INSM1, AC012354.8, MANSC1, MAP6, AFAP1, TFAP2A, HNRNPUP1, CHRNA3, ROBO3, CITED2, TMEM200B, RPS27P16, RP11-429A20.2, SHROOM2, GDAP1L1, RPL21P17, NANOS3, POU4F2, PCDHB10, ALOXE3,
RHOU, KLHL35, LHX1, CDKN1C, PTMS, PCBP2, NKAIN4, C11orf96, RP11-134C1.1, TAGLN3, STMN4, LHX5, PPP6R2, SPRED3, DNAJB5, CTNS, REM2, KCNH2, DCC, ZFP1, ACTG1, GPC2, MTND1P11, SSBP3, ZNF182,
RP11-452D12.1, KDM6B, NEFM, CD24, CTD-2593A12.4, GLUD1P2, INA, BTF3P13, TRIM52, TPD52, TRIM63, HMX2, SCRT1, AGAP14P, PABIR1, SMPD3, SVBP, NKAIN1, MPV17L2, RBFOX2, RPS27AP3, ATCAY, L1CAM, RAD54L2, LURAP1L,
ZRSR2, CYTH2, PHF21B, CCNI, SRRM4, CFL1, POU4F1, PCBP4, RALGDS, MYT1, CARM1, NR2F2, CSNK1E, CCNB1IP1P3, FAM86JP, MIER2, PLXNA3, BACH2, PDK2, STK11IP, SLC7A10, PAK2, RCOR2, LMX1B, CCDC74BP1,
IRF1, NSG1, HIGD1B, BAHCC1, LAPTM4BP1, EIF1, RP11-366M4.17, ZSCAN9, TMEM121B, MEX3A, CHMP1B, TPSB2, CRACD, CHD4, EPB41, RP11-424C20.2, PPP1R18, SBK1, RPL23AP47, FRMD4A, POM121L3P, RP11-301G21.1, TMSB10, FNDC11, NEFMP1,
HCN4, NSFP1, PHB1P13, DGKD, DDAH2, TMEM163, GAP43, SHC1P2, DAQB-143M3.10, PRR23C, GLRX, RP1-22N22.1, ZNF821, SNX20, KRASP1, IGHVIII-20-2, CRYGC, SRD5A1P1, RBP1, FAM110A, CACNG4, FGF18, CELF3, CHRNA4, STMN2,
UBE2D1, DNAJC4, BMP5, FABP5P11, RNF44, JUND, ATP6V1G1, THSD7A, ARK2C, SEPTIN12, SSTR2, TUBB3, LRRC26, TMEM169, BCL7A, EXOSC3P2, LGI2, GREM2, RPL7AP23, XXBAC-BCX105D18.9, PPT2-EGFL8, AC007256.5, GTF2IP1, ARMC10, RP11-439M15.1,
EEF2, RP11-101E19.8, SH2D3C, HMGN2P6, DBN1, RP11-384B12.2, NUMBL, RP11-288H12.3, GLIS1, GALNT2, ELOBP1, TUBA1A, DLL3, KMT5B, LDB1, DISP3, BRSK2, JPT1, EN2, GPR62, NATD1, MIEN1, GSTA9P, AP1S2, ATP5F1AP2,
RP11-805L22.1, XKR7, TLCD3B, ELAVL4, CNTN2, RP11-536C10.11, RGMB, CRMP1, KLF13, C18orf32, PPT2, HAGH, AACSP1, AC098824.6, DCTN3, LRAT, HEXIM2, GNAZ, DYNC1I2, GOLGA6L17P, DPYSL4, FYN, LBX1, ZNF646, TPSG1,
UBTF, CTD-2550O8.5, PCGF3, RNF122, MED19, PRR14, C14orf132, ANO8, ARHGEF10L, UBTFL8, ZDHHC22, AC008522.1, PRAP1, RAB33A, CACFD1, CPLX3, PDPK1, NUDT16L1, CLDN5, PKIA, OSBPL9P1, DEGS2, SERF1B, MAB21L2, BRD3,
MARCKSL1, ZFTA, PCDHGA6, RP11-603B13.1, NSA2, SEC11C, SARM1, C8orf82, KCNN1, CILP2, GAPDHP70, SETP4, MLLT11, ZNF254, RP11-220D10.1, SDHAP1, DUSP8, SERF1A, CCL11, PIN4P1, SEMA6C, SREBF1, FRS3, AC073065.3, BCOR
